Guide to Pharmacology Chemical Ligands of Receptors
Organism: Homo sapiens
Source: Harmonizome
Chemical ligand-receptor interactions curated by experts

NR1I2 (5β-cholestane-3α 7α 12α-triol; A 12alpha-hydroxy steroid that has formula C27H48O3. (Chemical Entities of Biological Interest Ontology, CHEBI_16496))
DRD4 (PD168 077)
OXTR ([Mpa1 D-Tyr(Et)2 D-Tic7]OT)
HRH3, HRH4 (N-α-methylhistamine)
CHRNA1, CHRNA7, CHRNA9 ([125I]α-bungarotoxin)
FPR2 (F peptide)
FDFT1 ([4-(4-phenylphenyl)-1-phosphonatobutyl]phosphonate)
HMGCR ((3R 5S 6E)-7-[4-(4-fluorophenyl)-2-[methyl(1-methyl-1H-1 2 3 4-tetrazol-5-yl)amino]-6-(propan-2-yl)pyrimidin-5-yl]-3 5-dihydroxyhept-6-enoate)
HMGCR ((3R)-4-{[(E)-2-[5-ethyl-4-(4-fluorophenyl)-6-phenyl-2-(propan-2-yl)pyridin-3-yl]ethenyl]phosphinato}-3-hydroxybutanoate)
CHRNA7 (α-conotoxin ArIB)
KCNA6 ([125I]α-DTX)
MVD, MVK (geranyl diphosphate; The diphosphate of the polyprenol compound geraniol. (Chemical Entities of Biological Interest Ontology, CHEBI_17211))
NPR1 ([Asu7 23']β-ANP-(7-28))
P2RY1, P2RY11, P2RY12, P2RY13 (ADPβS)
FDFT1 ((1-methyl-1-{[3-(3-phenoxyphenyl)propyl]carbamoyl}ethyl)phosphonate)
CHRM1, CHRM2, CHRM3, CHRM4, CHRM5 (N-benzyl brucine)
MCHR1 (7-fluorochromone-2-carboxamide)
SLC1A5 (p-nitrophenyl glutamyl anilide)
TRPA1 (prostaglandin A2; A prostaglandins A that has formula C20H30O4. (Chemical Entities of Biological Interest Ontology, CHEBI_27820))
LPAR2, LPAR3, LPAR4, LPAR5, TRPV3 (farnesyl diphosphate; A farnesyl phosphate that has formula C15H28O7P2. (Chemical Entities of Biological Interest Ontology, CHEBI_50277))
BDKRB1 (B-9858)
NR1H5P (lanosterol; A tetracyclic triterpenoid that is lanosta-8,24-diene substituted by a beta-hydroxy group at position 3. It is the compound from which all steroids are derived. (Chemical Entities of Biological Interest Ontology, CHEBI_16521))
GHSR ([35S]ibutamoren)
KISS1R (peptide 234)
C5AR1, C5AR2 (A8Δ71-73)
HMGCR ((3R 5R)-7-[1-(4-fluorophenyl)-3-{methyl[(1R)-1-phenylethyl]carbamoyl}-4-(propan-2-yl)-1H-pyrazol-5-yl]-3 5-dihydroxyheptanoate)
AVPR1A, AVPR1B, AVPR2 ([tBaa1 D-Tyr(Et)2 Val4 Lys6 Arg-NH28 des-Gly9]AVP)
MVD (P'-geranyl 2-fluoromevalonate 5-diphosphate)
AVPR2 (d(CH2)5[D-Ile2 Ile4 Tyr-NH29]AVP)
GGPS1, MVK (geranylgeranyl diphosphate; A polyprenol diphosphate having geranylgeranyl as the polyprenyl component. (Chemical Entities of Biological Interest Ontology, CHEBI_15831))
